# Cochlear nerve aplasia

Organism: Homo sapiens
Source: Human Phenotype Ontology gene annotations

A developmental defect causing an absence of the cochlear nerve resulting in sensorineural hearing loss.

Genes with this phenotype in their diseases (2):
- DHRSX (dehydrogenase/reductase X-linked): congenital disorder of glycosylation, type 1DD (OMIM:301133, 2/4)
- GREB1L (GREB1 like retinoic acid receptor coactivator): hearing loss, autosomal dominant 80 (OMIM:619274)

Identifier: HP:6000988
Parent terms: is a Abnormality of the cochlear nerve
